Organism: Homo sapiens
Source: Harmonizome dataset Pathway Commons Protein-Protein Interactions
Set type: interacting protein
Association: protein-protein associations from low-throughput or high-throughput protein-protein interaction data
Measurement: association by data aggregation

Genes (8):
FZD2, WNT8A, WNT8B, LRP5, LRP6, FZD1, WNT3A, WNT1

Gene list: DKK2
dickkopf WNT signaling pathway inhibitor 2. This gene encodes a protein that is a member of the dickkopf family. The secreted protein contains two cysteine rich regions and is involved in embryonic development through its interactions with the Wnt signaling pathway. It can act as either an agonist or antagonist of Wnt/beta-catenin signaling, depending on the cellular context and the presence of the co-factor kremen 2. Activity of this protein is also modulated by binding to the Wnt co-receptor LDL-receptor related protein 6 (LRP6). [provided by RefSeq, Jul 2008] (NCBI Entrez Gene Database, 27123)
Link: http://www.ncbi.nlm.nih.gov/gene/27123
